Disease: spermatogenic failure 69
Species: Rattus norvegicus
Database: Rat Genome Database disease ontology annotations
Description: A spermatogenic failure characterized by partial globozoospermia that has material basis in homozygous mutation in the GGN on chromosome 19q13.2.
Identifier: DOID:0070568
Synonyms: GGN-RELATED CONDITION; SPGF69
Parent terms: is a autosomal recessive disease; is a spermatogenic failure
Evidence codes: ISO sequence orthology

Genes annotated directly (1):
- Ggn (gametogenetin): ISO from OMIM; ISO from ClinVar PMID:25741868
